Phenotype: decreased partial thromboplastin time
Species: Mus musculus
Database: Mouse Genome Informatics, Mammalian Phenotype annotations of single-gene genotypes
Description: decreased amount of time it takes blood to clot after the addition of phospholipid, calcium, and an activator, e.g., silica, kaolin; measure of the quality of the intrinsic and common coagulation pathways
Identifier: MP:0012358
Synonyms: decreased activated thromboplastin time; decreased aPTT; reduced aPPT; reduced partial thromboplastin time; shortened partial thromboplastin time
Parent terms: is a decreased bleeding time; is a abnormal partial thromboplastin time

Genes whose perturbation gives this phenotype (3):
- F3 (coagulation factor III, tissue factor): F3<tm1Dwr>/F3<+> PMID:15961065
- Gm41610 (predicted gene, 41610): Gm41610<em1Scrp>/Gm41610<em1Scrp> PMID:33568531
- Mfng (MFNG O-fucosylpeptide 3-beta-N-acetylglucosaminyltransferase): Mfng<tm1.1Cfg>/Mfng<tm1.1Cfg> PMID:23118208
